Organism: Gallus gallus
Source: Gene Ontology annotations
Aspect: molecular function
Evidence codes: IEA electronic annotation; ISS sequence or structural similarity

Genes annotated directly (1):
- ATP2A2 (ATPase sarcoplasmic/endoplasmic reticulum Ca2+ transporting 2): enables, IEA; ISS

GO term: P-type calcium transporter activity involved in regulation of cardiac muscle cell membrane potential
A calcium-transporting P-type ATPase activity involved in regulation of the plasma membrane potential.
Identifier: GO:0086039
Synonyms: calcium-transporting ATPase activity involved in regulation of cardiac muscle cell membrane potential
Parent terms: is a P-type calcium transporter activity
